microRNA set: NONHSAG037085
Species: Homo sapiens
Database: miEAA, NPInter mature

microRNAs (2):
- hsa-miR-103a-2-5p
- hsa-miR-15b-5p
